negative regulation of response to oxidative stress
Rattus norvegicus, Gene Ontology annotations

Any process that stops, prevents or reduces the frequency, rate or extent of response to oxidative stress.

Identifier: GO:1902883
Synonyms: down regulation of response to oxidative stress; down-regulation of response to oxidative stress; downregulation of response to oxidative stress
Parent terms: is a negative regulation of response to stimulus; is a regulation of response to oxidative stress
Regulates: negatively regulates response to oxidative stress
Child terms with annotated genes: negative regulation of cellular response to oxidative stress (11)
Aspect: biological process
Evidence codes: IDA direct assay; IEA electronic annotation; ISO sequence orthology

Genes annotated directly (6):
- Ggt7 (gamma-glutamyltransferase 7): involved in, IEA; ISO
- Usp25 (ubiquitin specific peptidase 25): involved in, IEA; ISO
- Rbx1 (ring-box 1): involved in, ISO
- Mctp1 (multiple C2 and transmembrane domain containing 1): involved in, IDA PMID:26195140
- Keap1 (Kelch-like ECH-associated protein 1): involved in, ISO
- Macroh2a1 (macroH2A.1 histone): involved in, ISO

Further genes annotated to more specific terms (11):
Rnf146 Oxr1 Mir132 Tldc2 Reg3b Ncoa7 Hspb1 Meak7 Tsc1 Scly Tbc1d24
